regulation of iron ion transport
Arabidopsis thaliana, Gene Ontology annotations

Any process that modulates the frequency, rate or extent of the directed movement of iron ions (Fe) into, out of or within a cell, or between cells, by means of some agent such as a transporter or pore.

Identifier: GO:0034756
Synonyms: regulation of Fe transport; regulation of iron transport
Parent terms: is a regulation of metal ion transport
Regulates: regulates iron ion transport
Child terms with annotated genes: negative regulation of iron ion transport (2); positive regulation of iron ion transport (4)
Aspect: biological process
Evidence codes: IEA electronic annotation; IMP mutant phenotype

Genes annotated directly (3):
- AT1G18910 (zinc ion binding protein): acts upstream of or within, IMP PMID:31413196 | involved in, IEA
- AT1G74770 (zinc ion binding protein): acts upstream of or within, IMP PMID:31413196 | involved in, IEA
- FRU (FER-like regulator of iron uptake): acts upstream of or within, IMP PMID:19154225

Further genes annotated to more specific terms (6):
- AT2G30766 (uncharacterized protein)
- AT1G47400 (uncharacterized protein)
- HK2 (histidine kinase 2)
- AT1G07367 (ncRNA)
- HK3 (histidine kinase 3)
- AT1G47395 (uncharacterized protein)
